apobec
Homo sapiens, Harmonizome dataset GeneRIF Biological Term Annotations

Protein complex that mediates editing of the mRNA encoding apolipoprotein B; catalyzes the deamination of C to U (residue 6666 in the human mRNA). Contains a catalytic subunit, APOBEC-1, and other proteins (e.g. human ASP; rat ASP and KSRP). (Gene Ontology, GO_0030895)

Set type: biological term
Association: gene-biological term associations from literature-supported statements describing functions of genes
Measurement: association by literature curation

Genes (8):
AICDA, APOBEC1, APOBEC2, APOBEC3A, APOBEC3B, APOBEC3C, APOBEC3G, APOBEC4
